positive regulation of granzyme B production
Bos taurus, Gene Ontology annotations

Any process that activates or increases the frequency, rate, or extent of production of granzyme B.

Identifier: GO:0071663
Parent terms: is a positive regulation of production of molecular mediator of immune response; is a regulation of granzyme B production
Regulates: positively regulates granzyme B production
Aspect: biological process
Evidence codes: IEA electronic annotation

Genes annotated directly (2):
- CD244 (CD244 molecule): involved in, IEA
- PTPN22 (protein tyrosine phosphatase non-receptor type 22): involved in, IEA
